Cerebral Edema
Homo sapiens, Harmonizome dataset DisGeNET Gene-Phenotype Associations

Link: https://www.disgenet.org/browser/0/1/0/C0006114
Set type: phenotype
Association: gene-phenotype associations curated from genetic association studies
Measurement: genetic association by data aggregation from genome-wide association and other genetic association studies

Genes (26):
KCNQ2, ACADM, PLAU, SMS, NOS2, NTN1, ASL, TNF, SLC25A13, RANBP2, BCKDHA, NAXE, NDUFS4, OTC, LAMA2, ACAD9, CPT2, ASS1, CPS1, S100B, MYL9, NAXD, MMP9, MYLK, BCKDHB,
DBT
